# hsa-miR-200b-3p

Organism: Homo sapiens
Source: Harmonizome dataset MiRTarBase microRNA Targets
Set type: microRNA
Association: target gene-microRNA associations from low-throughput or high-throughput microRNA targeting studies
Measurement: association by data aggregation

Genes (36):
BAP1, BCL2, CCNE2, CREB1, E2F3, ELMO2, EP300, ERBIN, ETS1, FLT1, FN1, GATA4, HOXB5, KDR, KLF11, KLHL20, MATR3, PTPN12, PTPRD, RASSF2, RERE, RIN2, RND3, SEPTIN7, SHC1,
SMAD2, SUPV3L1, TCF7L1, VAC14, VEGFA, WASF3, WDR37, XIAP, ZEB1, ZEB2, ZFPM2

Link: http://mirtarbase.mbc.nctu.edu.tw/php/detail.php?mirtid=MIRT006511
